Organism: Homo sapiens
Source: ChEA3 tissue library, heart
Content: genes co-expressed with the factor in samples of this tissue

Co-expressed genes (300):
KCTD18 RAB30 PURA SNTB2 PDCD6IPP1 ZNF624 VCPIP1 FOXN2 ZNF680 CBX3P2 ZC3H12C ADGB AKAP11 RNF180 EXOC8 FBXL3 FAM120C LMBRD2 NAPEPLD ZNF568 RAB33B AGBL3 SECISBP2L SAMD8 FNIP1
DDX59 EEA1 RP11-548H18.2 ZNF37A GRK4 ZHX1 ZYG11B NFIA PIK3CA NFIB FAM76A FCHO2 TMOD2 CPEB3 CEP85L DPP8 NR1D2 ARB2A PEX13 SLC35F5 PIGN TBC1D12 AHNAK STYX PDE7B
FHIP2A UBE4A RBMS3 ZNF585B GK5 LNPEP ARFGEF2 NPHP3 COG5 MS4A2 TCP11L2 XIAP RNASEL PAIP1P1 ZNF799 CCDC50 SETD7 RGPD3 TMEM106B ENPP3 MINDY2 KIF16B LARP7P4 SCAF11 MORC3
CAV1 ESYT2 APPL1 SEPSECS PRKCE NLRC3 JMY SNX13 IBTK LYSMD3 SLFN12L SLC33A1 SNX19 DDX60L SPTBN1 FAABTP RNF13 MKLN1 STAM2 HMGB3P22 AKAP9 SOCS5 BICRAL KRTAP5-10 BAG5
AL354822.1 NAA30 NEK1 GASK1B MAP3K2 IFIT5 GPR155 KIF5B RP11-799D4.1 FGD4 MICU3 PTCD2 EBF3 TCAIM CYP1A2 ATXN1 GDAP2 ARID4A PTPDC1 PARP14 NR3C1 ARHGAP12 SEC22C N4BP2L2 ITCH
PCNX1 DNAJC3 WDR47 MTMR10 RBBP5 CACUL1 TCF4 PHC3 RELCH BORCS5 TENT2 EFCAB6 ATP8A1 PCYOX1 APC ATP11B KIF3A NEK10 RSPH3 ASH1L ZFX FOXO1 BTBD8 BRD10 RBL2
ACER2 ARHGEF33 HECTD1 KLHL24 ASXL2 TM2D1 UBR3 POLK GSAP CYP4V2 ABCA5 HOOK3 RASAL2 EBF1 RUFY2 UGGT1 CRPPA ALPK1 TBCCD1 UBR2 PTER NUFIP2 CNEP1R1 ZZEF1 CPNE3
PDE8A MIA3 ZNF132 STXBP3 NCAM2 SAR1B BMPR2 POLR2M GCFC2 ZXDB PDE12 EBF2 MTMR9 ZFP91 PLD1 NRP1 ZNF619 HCFC2 DGKE NAPG LNPK WHAMMP2 PCGF5 GOLGA4 FBXL17
CCDC7 WASHC4 ARMC2 ORC5 USP38 CAMSAP2 KLHDC10 SPAG9 PLEKHM1P1 PPARGC1B SMARCA2 FBXO28 CLK4 NHLRC2 ZCCHC4 RBSN SPG11 ITPR1 LTN1 TRIM38 ATRX FNDC3B ZNF654 TMED7 OXR1
TRPM7 NEGR1 NADK2 ARL15 DPY19L1 GIGYF2 TMEM33 INVS DENND4C ZNF791 FAM120A CNTNAP3B ZMYM5 TMEM170B CHIC1 USF3 RASSF9 SLC25A46 ARHGAP21 ZNF248 DENND1B USP45 LRRC58 PDZD8 AP5M1
LATS1 SOS1 SOS2 ZNF224 MARCHF6 ABCC9 DDHD2 MYCBP2 CD109 ZBTB20 YIPF6 PIGK NR3C2 PPP1R3D ZNF542P TRIM4 EDEM3 VWA8 LPP ARFGEF1 NCOA2 MAP4K3 CLIP4 TUBE1 EFCAB14
KATNAL1 PLEKHA3 PKD1L1 ICA1L NMD3 ZNF333 ZNF772 LYRM7 ZNF41 HIPK1 ZMYM6 CDK13 TRPC1 MRPS30 RFTN2 PIK3R4 AFG1L TNRC6B SYNJ1 TBK1 ZNF230 CNOT4 CALCRL MTRF1 CCDC186

Transcription factor: ZXDA (zinc finger X-linked duplicated A)
